# negative regulation of glomerulus development

Organism: Bos taurus
Source: Gene Ontology annotations
Aspect: biological process
Evidence codes: IEA electronic annotation; ISS sequence or structural similarity

Any process that decreases the rate, frequency or extent of glomerulus development, the progression of the glomerulus over time from its initial formation until its mature state. The glomerulus is a capillary tuft surrounded by Bowman's capsule in nephrons of the vertebrate kidney.

Genes annotated directly (1):
- BMP4 (bone morphogenetic protein 4): involved in, IEA; ISS

Identifier: GO:0090194
Parent terms: is a negative regulation of kidney development; is a regulation of glomerulus development
Regulates: negatively regulates glomerulus development
